Organism: Homo sapiens
Source: Enrichr library GO Biological Process 2026
Set type: genes annotated to a Gene Ontology biological process
Resource: http://www.geneontology.org/

Genes (58):
- CEACAM1 (CEA cell adhesion molecule 1)
- TARDBP (TAR DNA binding protein)
- YWHAG (tyrosine 3-monooxygenase/tryptophan 5-monooxygenase activation protein gamma)
- CORO1C (coronin 1C)
- PTPRC (protein tyrosine phosphatase receptor type C)
- INSM1 (INSM transcriptional repressor 1)
- NLRP2B (NLR family pyrin domain containing 2B)
- ATG14 (autophagy related 14)
- SFRP2 (secreted frizzled related protein 2)
- PAQR3 (progestin and adipoQ receptor family member 3)
- PPIA (peptidylprolyl isomerase A)
- PPM1E (protein phosphatase, Mg2+/Mn2+ dependent 1E)
- GSKIP (GSK3B interacting protein)
- CEP43 (centrosomal protein 43)
- CDK5RAP3 (CDK5 regulatory subunit associated protein 3)
- CHP1 (calcineurin like EF-hand protein 1)
- DBNDD2 (dysbindin domain containing 2)
- RASSF2 (Ras association domain family member 2)
- CACTIN (cactin, spliceosome C complex subunit)
- FKBP8 (FKBP prolyl isomerase 8)
- ERRFI1 (ERBB receptor feedback inhibitor 1)
- CEP85 (centrosomal protein 85)
- RB1 (RB transcriptional corepressor 1)
- IBTK (inhibitor of Bruton tyrosine kinase)
- PRR5L (proline rich 5 like)
- IGFBP3 (insulin like growth factor binding protein 3)
- IFT54 (intraflagellar transport 54)
- SFRP1 (secreted frizzled related protein 1)
- RTRAF (RNA transcription, translation and transport factor)
- PRKDC (protein kinase, DNA-activated, catalytic subunit)
- PPP1R15B (protein phosphatase 1 regulatory subunit 15B)
- ZBED3 (zinc finger BED-type containing 3)
- FBLN1 (fibulin 1)
- SAMSN1 (SAM domain, SH3 domain and nuclear localization signals 1)
- ITGB1BP1 (integrin subunit beta 1 binding protein 1)
- CADM4 (cell adhesion molecule 4)
- THY1 (Thy-1 cell surface antigen)
- C9orf72 (C9orf72-SMCR8 complex subunit)
- SLIT2 (slit guidance ligand 2)
- CNKSR3 (CNKSR family member 3)
- AKT1S1 (AKT1 substrate 1)
- LYN (LYN proto-oncogene, Src family tyrosine kinase)
- TAF7 (TATA-box binding protein associated factor 7)
- DNAJC3 (DnaJ heat shock protein family (Hsp40) member C3)
- PARD3 (par-3 family cell polarity regulator)
- SFN (stratifin)
- SIRT2 (sirtuin 2)
- NIBAN1 (niban apoptosis regulator 1)
- DMTN (dematin actin binding protein)
- DEPTOR (DEP domain containing MTOR interacting protein)
- TTC36 (tetratricopeptide repeat domain 36)
- CIB1 (calcium and integrin binding 1)
- CDKN1A (cyclin dependent kinase inhibitor 1A)
- TARBP2 (TARBP2 subunit of RISC loading complex)
- PTPN13 (protein tyrosine phosphatase non-receptor type 13)
- PTEN (phosphatase and tensin homolog)
- KLHL31 (kelch like family member 31)
- ZC3H12A (zinc finger CCCH-type containing 12A)

Gene list: Negative Regulation of Protein Phosphorylation (GO:0001933)
